Organism: Mus musculus
Source: miEAA, GO Annotations indirect mature

microRNAs (3):
- mmu-miR-29a-3p
- mmu-miR-29b-3p
- mmu-miR-29c-3p

microRNA set: negative regulation of protein exit from endoplasmic reticulum (GO:0070862)
